Organism: Homo sapiens
Source: GenCC gene-disease validity submissions

Genes (1):
- CACNA1A (calcium voltage-gated channel subunit alpha1 A): definitive (autosomal dominant, Ambry Genetics); strong (autosomal dominant, Genomics England PanelApp); strong (autosomal dominant, Labcorp Genetics (formerly Invitae)) PMID:10371528 PMID:19486177; supportive (autosomal dominant, Orphanet) PMID:20301674

Disease: episodic ataxia type 2
Identifier: MONDO:0007163
